Diamond-Blackfan anemia 20
Xenopus laevis, Alliance of Genome Resources disease annotations

A Diamond-Blackfan anemia that has material basis in heterozygous mutation in the RPS15A gene on chromosome 16p12.3.

Identifier: DOID:0111891
Synonyms: DBA20; RPS15A-related Diamond-Blackfan anemia
Parent terms: is a autosomal dominant disease; is a Diamond-Blackfan anemia
Evidence codes: IEA electronic annotation

Associated genes (2):
- rps15a.L (ribosomal protein S15a L homeolog): implicated via orthology, IEA based on RPS15A (Hsa)
- rps15a.S (ribosomal protein S15a S homeolog): implicated via orthology, IEA based on RPS15A (Hsa)
